Therapeutic Target Database, literature-reported target

Drugs by highest clinical status
Investigative: muramyl dipeptide (agonist)

Function: As the sensor component of the NLRP1 inflammasome, plays a crucial role in innate immunity and inflammation. In response to pathogens and other damage-associated signals, initiates the formation of the inflammasome polymeric complex, made of NLRP1, CASP1, and possibly PYCARD. Recruitment of proCASP1 to the inflammasome promotes its activation and CASP1-catalyzed IL1B and IL18 maturation and secretion in the extracellular milieu. Activation of NLRP1 inflammasome is also required for HMGB1 secretion. The active cytokines and HMGB1 stimulate inflammatory responses. Inflammasomes can also induce pyroptosis, an inflammatory form of programmed cell death. May be activated by muramyl dipeptide (MDP), a fragment of bacterial peptidoglycan, in a NOD2-dependent manner. Contrary to its mouse ortholog, not activated by Bacillus anthracis lethal toxin. It is unclear whether isoform 2 is involved in inflammasome formation. It is not cleaved within the FIIND domain, does not assemble into specks, nor promote IL1B release. However, in an vitro cell-free system, it has been shown to be activated by MDP. Binds ATP.
Synonyms: Nucleotide-binding domain and caspase recruitment domain; NACHT, LRR and PYD domains-containing protein 1; NAC; KIAA0926; Death effector filament-forming ced-4-like apoptosis protein; DEFCAP; Caspase recruitment domain-containing protein 7; CARD7
Gene: NLRP1
Target: NLR pyrin domain containing 1 (NLRP1)
